# DECYL SULFAMATE

Organism: Homo sapiens
Source: Probes & Drugs

Targets (12):
- CA1 (carbonic anhydrase 1): biochemical pActivity 6.28
- CA12 (carbonic anhydrase 12): biochemical pActivity 8.1
- CA13 (carbonic anhydrase 13): biochemical pActivity 6.02
- CA14 (carbonic anhydrase 14): biochemical pActivity 6.15
- CA2 (carbonic anhydrase 2): biochemical pActivity 9.15
- CA3 (carbonic anhydrase 3): biochemical pActivity 6.06
- CA4 (carbonic anhydrase 4): biochemical pActivity 7.17
- CA5A (carbonic anhydrase 5A): biochemical pActivity 6.09
- CA5B (carbonic anhydrase 5B): biochemical pActivity 6.05
- CA6 (carbonic anhydrase 6): biochemical pActivity 5.88
- CA7 (carbonic anhydrase 7): biochemical pActivity 7.05
- CA9 (carbonic anhydrase 9): biochemical pActivity 7.64
